Organism: Homo sapiens
Source: TransmiR v3, ChIP-seq

Level 1: binding at a predicted promoter (4):
- hsa-mir-12136
- hsa-mir-4477a
- hsa-mir-6836
- hsa-mir-8089

Level 2: binding at a promoter supported by high-throughput data (3):
hsa-mir-6797, hsa-mir-6831, hsa-mir-6866

Transcription factor: ZNF785 (zinc finger protein 785)
